# PMC10014068-ACEL-22-e13766-s001.xlsx-Gamma Irradiation Senescence Up-Gamma Irradiation 12Gy Senescence MCF10A

Organism: Homo sapiens
Source: Enrichr library Rummagene signatures
Set type: gene sets mined from supplementary tables of open-access papers
Resource: https://rummagene.com/

Labelled up (402):
PTH1R, RAET1E, TNNT2, CPA4, DLEC1, LGI4, SBSN, PADI2, ELF3, CXCL17, PDZK1IP1, MYH14, CXCL10, GGT6, PCDHGA4, TSPAN10, ULBP1, CLEC3B, FOLR1, MYO1A, DEFB126, CCDC60, ATP6V1C2, CFB, PSG6,
RHPN1, S100A7, CLCF1, HLA-DRB3, FOLR3, TREM1, CHST2, MYO3B, HLA-DQB1, GPR37L1, CRABP2, HS3ST1, AOC1, INHBB, MYO16, RASGRP3, MYL2, LIF, RAET1L, B4GALNT3, MYPN, KRT14, RAET1G, CALML5, PSG4,
SH2D6, S100A7P3, MX2, SYTL2, IL16, HHIPL2, SPRR2D, KRT6A, NSG1, CTSL, IDO1, ZNF846, ARMH1, CD53, ACE2, TMEM59L, AZGP1, SLC26A9, LGALS2, DEFB1, ROPN1, CPE, ANKRD35, IRF7, SLC5A1,
RXRG, LTF, S100A8, PSG9, CLDN4, CTSS, HLA-DRB1, NFASC, CYB5R1, TGM5, SLC22A14, LGALS9, SERPINB10, ADAMTS1, CEACAM6, CACNA1C, CXCL2, SPRR2B, IGFL4, PCDH1, TMEM270, ALDH3B2, ASB2, SV2B, PLCD1,
VWA3B, MUC4, B3GNT8, CSTA, IFI35, KLK8, RNASE1, IVL, CHRNB2, CXCL11, SOX9, SSC4D, POU2F2, LY6G6C, CALB1, CEACAM21, IRF9, TYMP, FPR1, DHX58, IFIT1, ULBP2, MACC1, S100A9, WFDC3,
CCL5, SLC15A2, PTHLH, COL13A1, KRT16, SLCO2B1, FXYD1, HDAC9, BICDL2, SERPINA12, KLK7, TMPRSS4, SCGB2A1, MRGPRX4, SCGB2A2, CTSV, LGALS9B, KLK14, REEP6, KRT6C, PTGDS, LEMD1, SPINK5, HSPB3, HLA-DRB4,
AGT, ADGRD1, IFI27L1, CYP4F3, SERPINB2, KPNA7, KRT9, UPK2, IFI27, IGFL2, S100A5, H1-2, PLK5, CEACAM5, TSACC, IL1RN, MYL9, RAB25, ZMYND15, MRGPRX2, SERPINB3, HAP1, GAST, DEPP1, ENDOU,
RINL, EFCAB12, RARRES1, PCSK1N, PLA2G4D, SUSD4, PRSS22, PCSK5, SAA1, SPRR2G, P2RY6, KLK11, HSD17B2, PSG8, ADAMTS14, SPRR2A, PLEKHG1, STAG3, KLK5, PLA2G2A, VNN1, PLAUR, PSG7, IFI27L2, CEACAM7,
MUC16, KRT78, KCNK15, SPRR3, KRT19, TRIM50, IL2RG, CLCN1, IFIT1B, MALL, TREM2, CD200R1, SP6, LMF1, CEACAM1, VWF, METRNL, PSG1, ISG15, MYL7, GPRC5A, PZP, HLA-DQB2, SCEL, DRC10,
ADGRF4, NCCRP1, PGLYRP3, RND1, FOLR2, MUC21, KIF26B, GADD45A, CAMP, SPRR2F, CPA2, ADGRF1, FUT2, PPP2R2B, SEMA5B, CXCL14, CD200R1L, SPOCD1, NLRP3, IGFN1, KRT6B, MGP, ATP13A5, CDHR2, GNGT2,
RSPH1, EGFL6, ATP13A4, FCGBP, B3GALT4, PODNL1, RSAD2, SDSL, GSDMA, ASTN1, SEZ6L2, PLA2G4C, SAT1, PIWIL4, IL1R2, LCN2, TLL2, GCNT3, CLTRN, MMP3, GDPD3, PLA2G4E, ARL14, SERPINB7, TVP23A,
ATF3, IGFL3, FYN, CATSPERG, OAS2, SLC8A2, CADM3, SAMD9L, CHI3L1, SHC2, MARCO, KRT23, RHCG, HFM1, MATN2, CPNE4, CAMK2N1, VAMP5, TMCC3, FXYD3, SAA2, SLAMF9, CRYAB, RAB33A, HCST,
CCDC80, TUBA1A, LAMP3, ANO2, NXF3, NPC1L1, IGFBP3, SHC4, MX1, MYL11, SMIM22, WNT6, STARD5, TLCD1, COL6A6, RTP4, DUOXA1, UBD, CYP2J2, VILL, S100A7A, DHRS2, SPRR1A, SAA4, SELL,
WFDC12, PSG3, IFIT2, MYOT, SERPING1, TTC9, MSMB, KLK6, SYT14, CHGA, CXCL1, ADAMTSL4, RHOV, AMOT, HLA-DRB5, MAEL, CXCL3, IFI44, LMO1, KLK13, CCDC63, NCF4, MPO, LSR, POU2F3,
FUT2BP, STEAP4, SPRR1B, IL34, GAL3ST4, SERPINB4, SDCBP2, HLA-DRA, KLK9, TSPAN1, TMPRSS13, SULT2B1, TAGLN, HEPH, NFE2, SLC2A12, SPRR2E, HEPHL1, ASPA, MFAP5, SLC6A13, CD180, ULBP3, IFIT3, ABCA8,
SLPI, KLK10, KRT4, FST, TINF2, SLAMF7, SLC15A3, GCA, NCKAP1L, SLC6A14, CCL28, PGLYRP4, LMOD1, TRAF3IP3, FMO5, PLAU, CCL26, EPHA4, KRT33A, MRGPRX3, ROPN1B, LGALS9C, OASL, EPS8L1, C2CD4C,
EEF1A2, PCDHB2

Study: PMC10014068
